dUMP kinase activity
Homo sapiens, Gene Ontology annotations

Catalysis of the reaction: ATP + dUMP = ADP + dUDP.

Identifier: GO:0120136
Synonyms: ATP:dUMP phosphotransferase activity; deoxyuridine monophosphate kinase activity; dUMP-kinase activity
Parent terms: is a deoxynucleoside phosphate kinase activity, ATP as phosphate donor
Aspect: molecular function
Evidence codes: IEA electronic annotation

Genes annotated directly (1):
- CMPK2 (cytidine/uridine monophosphate kinase 2): enables, IEA
